Organism: Homo sapiens
Source: Human Phenotype Ontology gene annotations

Genes with this phenotype in their diseases (3):
- BSCL2 (BSCL2 lipid droplet biogenesis associated, seipin): Distal hereditary motor neuropathy type 5 (ORPHA:139536, frequent); hereditary spastic paraplegia 17 (OMIM:270685)
- GARS1 (glycyl-tRNA synthetase 1): neuronopathy, distal hereditary motor, type 5A (OMIM:600794); Distal hereditary motor neuropathy type 5 (ORPHA:139536, frequent); Charcot-Marie-Tooth disease type 2D (OMIM:601472)
- REEP1 (receptor accessory protein 1): Distal hereditary motor neuropathy type 5 (ORPHA:139536, frequent)

Phenotype: First dorsal interossei muscle atrophy
Identifier: HP:0003426
Parent terms: is a Interosseus muscle atrophy
